Organism: Xenopus laevis
Source: Gene Ontology annotations
Aspect: molecular function
Evidence codes: IEA electronic annotation

Genes annotated directly (1):
- amacr.L: enables, IEA

GO term: alpha-methylacyl-CoA racemase activity
Catalysis of the reaction: (2S)-2-methylacyl-CoA = (2R)-2-methylacyl-CoA.
Identifier: GO:0008111
Parent terms: is a racemase and epimerase activity
